Organism: Rattus norvegicus
Source: Alliance of Genome Resources disease annotations
Evidence codes: IEA electronic annotation

Associated genes (1):
- Kif20a (kinesin family member 20A): implicated via orthology, IEA based on KIF20A (Hsa)

Disease: familial restrictive cardiomyopathy 6
A restrictive cardiomyopathy characterized by prenatal onset of severe restrictive cardiomyopathy predominantly involving the right ventricle, resulting in irreversible heart failure and early death that has material basis in compound heterozygous mutation in the KIF20A gene on chromosome 5q31.
Identifier: DOID:0061025
Synonyms: KIF20A-RELATED CONDITION; RCM6; restrictive cardiomyopathy 6
Parent terms: is a autosomal recessive disease; is a restrictive cardiomyopathy
